# DNAH14

Organism: Homo sapiens
Source: miEAA, NPInter mature

microRNAs (16):
- hsa-miR-149-3p
- hsa-miR-154-3p
- hsa-miR-185-3p
- hsa-miR-190a-5p
- hsa-miR-219a-5p
- hsa-miR-3064-3p
- hsa-miR-326
- hsa-miR-330-3p
- hsa-miR-338-3p
- hsa-miR-4306
- hsa-miR-4644
- hsa-miR-4782-5p
- hsa-miR-485-3p
- hsa-miR-487a-3p
- hsa-miR-6504-3p
- hsa-miR-760
